Go-Y026
Homo sapiens, Probes & Drugs

Targets (5):
- CYP1A2 (cytochrome P450 family 1 subfamily A member 2): biochemical pActivity 4.12
- CYP2D6 (cytochrome P450 family 2 subfamily D member 6 (gene/pseudogene)): biochemical pActivity 4.08
- CYP2B6 (cytochrome P450 family 2 subfamily B member 6): biochemical pActivity 4.61
- CYP3A4 (cytochrome P450 family 3 subfamily A member 4): biochemical pActivity 4.88
- CYP2C9 (cytochrome P450 family 2 subfamily C member 9): biochemical pActivity 4.23
